digitoxin
Homo sapiens, DSigDB

Evidence: ChEMBL activity

Targets (5):
- ATAD5 (ATPase family AAA domain containing 5): Potency 145.8 nM
- NFE2L2 (NFE2 like bZIP transcription factor 2): Potency 16.4 nM
- STAT3 (signal transducer and activator of transcription 3): IC50 700.0 nM
- TOP2A (DNA topoisomerase II alpha)
- TOP2B (DNA topoisomerase II beta)
